Hypogeusia
Homo sapiens, DisGeNET, all sources

UMLS: C0151934
Class: Finding

Score 0.1 to 0.3 (6):
KIF1A, SCN9A, ELP1, RETREG1, SLC39A4, WNK1
